Transcription factor: ZNF432 (zinc finger protein 432)
Species: Homo sapiens
Database: ChEA3 tissue library, brain
Content: genes co-expressed with the factor in samples of this tissue

Co-expressed genes (300):
GARIN3, OR3A5P, MTCYBP11, PGBD4P8, RP11-560L11.1, REXO1L8P, KRT18P44, RP11-629P16.1, AZIN1, KNTC1, CTB-180A7.8, NF1P2, STAU2, DHX33, RFC4, RP11-447G11.1, C9orf78, CHMP1AP1, RP11-301G19.2, RP11-668G10.2, RP11-167N4.4, HAS3, EDDM3CP, PSME1, FGF9,
SEPHS1P7, ZSCAN16, NCBP2, SPATA31F3, AC079780.3, KIF11, DDX24, CTSLP8, CTD-2537I9.19, ZNF439, NEK10, UBE2FP1, WTAP, CKAP5, STMN1, ANKRD44, H2BW1, AC110754.3, CTD-2557P19.4, RP11-736I10.2, NT5CP1, RP4-635E18.9, MARK2P10, CCDC82, CPN2,
CH17-472G23.2, XRRA1, POTEC, CCNA1, NFIA, AC004076.7, CSPG4P13, GNAI3, WNT11, AHCYP3, ASB4, KIF20B, ZBTB10, RP11-484L7.2, NIBAN3, IGLV8OR8-1, NXNL2, CH17-248H7.2, NUSAP1, C6orf163, RP11-153M7.3, RPS29P26, LGALS9B, RP11-273P3.1, RP1-13D10.5,
SF3B1, AC073135.4, RP11-749H20.3, APH1B, HAUS3, KRT2, TECRL, OLA1P3, ZFAND6, IGKV2OR2-8, IGKV2OR2-2, CTSLP1, ZNF286B, RP1-76C18.1, EIF4E, RP11-643G16.3, C3orf70, AC128677.3, UGT2A1, SMC4, PDK1, OR4C3, ORC4, RP11-16E23.4, ECT2,
FAM25BP, FCAR, KRTAP9-2, RBM22P12, ADGRA3, L3MBTL3, RBBP6, NFIB, SLC5A1, TMPO, ALPK1, SOX9, PAXBP1, EPPIN, TEX13C, HMGB1, PATE4, RP11-310H4.6, OR52E8, RP4-590F24.1, LDHAL6CP, RP11-126M14.1, AP000705.8, FAM171B, CKS2,
TCF4, DDX5, MTND5P20, RP4-633H17.2, ZFYVE9P2, PCMTD1, SRSF3, RDH16, CSNK1A1, PLA2G2E, PDIK1L, RP11-231C14.8, ZNF135, PARP15, RP11-688H10.1, OR7A1P, DYNAP, PTPN7, ZNF286A, RP11-577N1.2, PSMC6, KBTBD6, WEE1, NFKBIZ, RP11-203I2.2,
ZNF2, ARHGAP15, CYSLTR1, CIROZ, NMBR, HTN1, RP11-1137G4.4, ALG10B, RP11-109N23.5, TIGD1, SOX4, PRELID3BP7, THUMPD1, ZNF541, RP11-109N23.6, IGDCC4, REXO1L1P, C4BPB, CREB5, ZNF292, CCDC171, SLFN12L, ZNF160, PHIP, BCL11A,
CTD-2554C21.2, NEMF, CTC-455F18.3, ELMOD2, DHX36, RP11-317B17.4, VSTM4, MTND1P19, ITGB8, OR52P1, FAM76B, KPNA2, TRAPPC3L, LCLAT1, AP002962.1, TPH2, ZNF566, NLRP12, SBSPON, CEP70, ZNF670, GALR1, CENPC, RP11-526A4.1, TOR1AIP2,
CFAP69, DEFB108B, ETNK1, EYS, RP11-131K17.1, SOX6, PARD6B, TMEM33, CEP162, KDM5A, BHMT2, ARID2, SRSF10, ANKLE1, TCAF2, WFDC11, SRSF6, ZNF101P2, RP1-27O5.3, KCNE4, CA5B, ZC3H11D, EED, IGBP1P5, RP11-548H18.2,
TRIP11, SYNE2, RP11-479O9.3, EPS8L3, THOC2, RP11-618M23.1, GOLGA8UP, CENPE, SPATA6L, ERO1A, SCART1, FKBP14, FNTA, AKR1D1P1, NHSL1, FOXG1, RFX3, ZNF677, TRGV9, F2RL3, PDE6A, ZBTB37, USP47, OTUD6A, TRBVB,
IKZF3, ZNF583, ARID4A, WDPCP, AC009060.1, RP11-331N16.1, TOP2A, FCRL1, BZW1, MARCKS, PLEKHG7, PCDHA4, CAPN11, PPP1CB, AC007906.1, FZD3, UGT1A1, MTPAP, REV3L, OR4A14P, AICDA, POLR2J3, RP13-492C18.1, RP11-490K7.4, SLC30A2,
KAT6B, TMEM182, RP11-11M20.2, CFAP107, TMF1P1, ABC7-42418200C9.1, ASTN2, RP11-33B1.1, CTD-2342N23.2, AEBP2, FBXO48, RP5-1000K24.2, RP11-307A17.2, RP11-386I23.1, FAM231D, SLC6A20, MORC4, NAA25, ZNF662, ZNF971P, SH2D6, TASL, HNF1B, RP11-455G16.1, CDK1
